GO term: neuron development
Species: Drosophila melanogaster
Database: Gene Ontology annotations
Description: The process whose specific outcome is the progression of a neuron over time, from initial commitment of the cell to a specific fate, to the fully functional differentiated cell.
Identifier: GO:0048666
Parent terms: is a cell development; part of neuron differentiation
Child terms with annotated genes: neuron recognition (117); central nervous system neuron development (9); neuron projection development (435); photoreceptor cell development (109); neuron maturation (48); cell morphogenesis involved in neuron differentiation (399); peripheral nervous system neuron development (10)
Aspect: biological process
Further genes annotated only to more specific terms: 533
Evidence codes: IBA biological aspect of ancestor; IEA electronic annotation; IMP mutant phenotype

Genes annotated directly (14):
- put (punt): involved in, IMP PMID:16437159
- Smox (Smad on X): involved in, IMP PMID:16437159
- hep (hemipterous): involved in, IMP PMID:20035736
- sqz (squeeze): involved in, IMP PMID:17428824
- ana1 (anastral spindle 1): involved in, IMP PMID:19293139
- Mkk4 (MAP kinase kinase 4): involved in, IMP PMID:20035736
- bchs (blue cheese): involved in, IMP PMID:17435236
- Dscam1 (Down syndrome cell adhesion molecule 1): involved in, IMP PMID:16890528
- Med (Medea): involved in, IMP PMID:16437159
- nab (nab): involved in, IMP PMID:17428824
- seq (sequoia): involved in, IMP PMID:11709187
- bsk (basket): involved in, IMP PMID:20035736
- babo (baboon): involved in, IMP PMID:16437159
- chinmo (Chronologically inappropriate morphogenesis): involved in, IMP PMID:17055440; IEA

Genes annotated directly: involved in, IEA (39):
- 18w (18 wheeler)
- acj6 (abnormal chemosensory jump 6)
- amos (absent MD neurons and olfactory sensilla)
- Atat (alpha-tubulin acetylase)
- ato (atonal)
- cato (cousin of atonal)
- CG12236 (uncharacterized protein)
- CG42327 (uncharacterized protein)
- CG6765 (uncharacterized protein)
- csw (corkscrew)
- Delta (delta)
- Dhc64C (Dynein heavy chain 64C)
- fru (fruitless)
- IA-2 (IA-2 protein tyrosine phosphatase)
- Lar (Leukocyte-antigen-related-like)
- lky (leaky)
- lz (lozenge)
- mamo (maternal gene required for meiosis)
- N (Notch)
- Pez (Pez)
- PTP-ER (Protein tyrosine phosphatase-ERK/Enhancer of Ras1)
- Ptp10D (Protein tyrosine phosphatase 10D)
- Ptp36E (Protein tyrosine phosphatase 36E)
- Ptp4E (Protein tyrosine phosphatase 4E)
- Ptp52F (Protein tyrosine phosphatase 52F)
- Ptp61F (Protein tyrosine phosphatase 61F)
- Ptp69D (Protein tyrosine phosphatase 69D)
- Ptp99A (Protein tyrosine phosphatase 99A)
- Ptpmeg (Protein tyrosine phosphatase Meg)
- Ptpmeg2 (Protein tyrosine phosphatase Meg2)
- run (runt)
- RunxA (Runt related A)
- RunxB (Runt related B)
- Toll-6 (Toll-6)
- Toll-7 (Toll-7)
- Tollo (tollo)
- trc (tricornered)
- wry (weary)
- wts (warts)

Genes annotated directly: involved in, IBA (11):
- repo (reversed polarity)
- al (aristaless)
- beta-Spec (beta Spectrin)
- CG11294 (uncharacterized protein)
- Pph13 (PvuII-PstI homology 13)
- CG9876 (uncharacterized protein)
- Drgx (Dorsal root ganglia homeobox)
- hbn (homeobrain)
- CG32532 (uncharacterized protein)
- PHDP (Putative homeodomain protein)
- exd (extradenticle)
